Organism: Homo sapiens
Source: miEAA, NPInter mature

microRNAs (15):
hsa-miR-378h, hsa-miR-29a-5p, hsa-miR-378f, hsa-miR-422a, hsa-miR-330-3p, hsa-miR-326, hsa-miR-378c, hsa-miR-378i, hsa-miR-378a-5p, hsa-miR-378d, hsa-miR-22-3p, hsa-miR-378e, hsa-miR-378b, hsa-miR-6835-3p, hsa-miR-29b-2-5p

microRNA set: RP11-337A23.5
